Macular puckering of retina
Homo sapiens, Enrichr library PheWeb 2019

Set type: genes mapped to variants associated with a trait
Resource: http://pheweb.sph.umich.edu/

Genes (27):
- IRS1 (insulin receptor substrate 1)
- ADCYAP1 (adenylate cyclase activating polypeptide 1)
- KIAA1217 (KIAA1217)
- SLC15A5 (solute carrier family 15 member 5)
- UNC13C (unc-13 homolog C)
- NLRP7 (NLR family pyrin domain containing 7)
- C10orf126 (chromosome 10 open reading frame 126)
- VWC2 (von Willebrand factor C domain containing 2)
- SPATA18 (spermatogenesis associated 18)
- CNPY1 (canopy FGF signaling regulator 1)
- LARP6 (La ribonucleoprotein 6, translational regulator)
- KCNK9 (potassium two pore domain channel subfamily K member 9)
- LIMCH1 (LIM and calponin homology domains 1)
- B3GALT1 (beta-1,3-galactosyltransferase 1)
- LRATD1 (LRAT domain containing 1)
- RAB6C (RAB6C, member RAS oncogene family)
- UCHL1 (ubiquitin C-terminal hydrolase L1)
- DLC1 (DLC1 Rho GTPase activating protein)
- DEPDC1B (DEP domain containing 1B)
- MB21D2 (Mab-21 domain containing 2)
- NTMT2 (N-terminal Xaa-Pro-Lys N-methyltransferase 2)
- CCT6B (chaperonin containing TCP1 subunit 6B)
- CUEDC1 (CUE domain containing 1)
- IRF8 (interferon regulatory factor 8)
- METTL9 (methyltransferase 9, His-X-His N1(pi)-histidine)
- NLRP2 (NLR family pyrin domain containing 2)
- KCNQ3 (potassium voltage-gated channel subfamily Q member 3)
